Organism: Homo sapiens
Source: Alliance of Genome Resources disease annotations
Evidence codes: IAGP association of genotype and phenotype

Associated genes (1):
- SCN4B (sodium voltage-gated channel beta subunit 4): implicated, IAGP

Disease: long QT syndrome 10
A long QT syndrome that has material basis in dominant inheritance of mutation in the SCN4B gene on chromosome 11q23.3.
Identifier: DOID:0110651
Synonyms: LQT10; SCN4B-RELATED CONDITION
Parent terms: is a autosomal dominant disease; is a long QT syndrome
